congenital disorder of glycosylation type I
Rattus norvegicus, Alliance of Genome Resources disease annotations

A congenital disorder of glycosylation characterized by under-glycosylated serum glycoproteins.

Identifier: DOID:0050570
Synonyms: congenital disorder of glycosylation type 1
Parent terms: is a congenital disorder of glycosylation
Child terms with annotated genes: developmental and epileptic encephalopathy 36 (1); congenital disorder of glycosylation Ia (7); congenital disorder of glycosylation Iaa (1); congenital disorder of glycosylation Ib (1); congenital disorder of glycosylation Ic (1); congenital disorder of glycosylation Id (1); congenital disorder of glycosylation Ie (1); congenital disorder of glycosylation If (1); congenital disorder of glycosylation Ig (1); congenital disorder of glycosylation Ih (1); congenital disorder of glycosylation Ii (1); congenital disorder of glycosylation Ij (1); congenital disorder of glycosylation Ik (1); congenital disorder of glycosylation Il (1); congenital disorder of glycosylation Im (1); congenital disorder of glycosylation In (1); congenital disorder of glycosylation Ip (1); congenital disorder of glycosylation Iq (1); congenital disorder of glycosylation Ir (1); congenital disorder of glycosylation It (2); congenital disorder of glycosylation Iu (1); congenital disorder of glycosylation Iw (3); congenital disorder of glycosylation Ix (1); congenital disorder of glycosylation Iy (1); congenital disorder of glycosylation Icc (1)
Evidence codes: IEA electronic annotation

Associated genes (17):
- Alg1 (ALG1, chitobiosyldiphosphodolichol beta-mannosyltransferase): implicated via orthology, IEA based on ALG1 (Sce)
- Alg12 (ALG12, alpha-1,6-mannosyltransferase): implicated via orthology, IEA based on ALG12 (Sce)
- Alg5 (ALG5, dolichyl-phosphate beta-glucosyltransferase): implicated via orthology, IEA based on ALG5 (Sce)
- Alg6 (ALG6, alpha-1,3-glucosyltransferase): implicated via orthology, IEA based on ALG6 (Sce)
- Alg8 (ALG8, alpha-1,3-glucosyltransferase): implicated via orthology, IEA based on ALG8 (Sce)
- Alg9 (ALG9, alpha-1,2-mannosyltransferase): implicated via orthology, IEA based on ALG9 (Sce)
- Dhrsx (dehydrogenase/reductase X-linked): implicated via orthology, IEA based on DHRSX (Hsa)
- Dolk (dolichol kinase): implicated via orthology, IEA based on SEC59 (Sce)
- Dpm1 (dolichyl-phosphate mannosyltransferase subunit 1, catalytic): implicated via orthology, IEA based on dpm1 (Dre)
- Dpm3 (dolichyl-phosphate mannosyltransferase subunit 3, regulatory): implicated via orthology, IEA based on DPM3 (Hsa)
- LOC120093860 (phosphomannomutase 1-like): implicated via orthology, IEA based on Pmm2 (Dme)
- Man2b2 (mannosidase, alpha, class 2B, member 2): implicated via orthology, IEA based on MAN2B2 (Hsa)
- Mpi (mannose phosphate isomerase): implicated via orthology, IEA based on Mpi (Mmu), mpi (Dre)
- Pmm1 (phosphomannomutase 1): implicated via orthology, IEA based on Pmm2 (Dme)
- Pmm2 (phosphomannomutase 2): implicated via orthology, IEA based on Pmm2 (Dme), Pmm2 (Mmu), pmm2 (Dre)
- Rft1 (RFT1 glycolipid translocator homolog): implicated via orthology, IEA based on RFT1 (Sce)
- Srd5a3 (steroid 5 alpha-reductase 3): implicated via orthology, IEA based on DFG10 (Sce)

Further genes annotated to more specific terms (20):
- Alg11 (ALG11, alpha-1,2-mannosyltransferase)
- Igf2 (insulin-like growth factor 2)
- Stt3a (STT3 oligosaccharyltransferase complex catalytic subunit A)
- Ssr4 (signal sequence receptor subunit 4)
- Igfbp3 (insulin-like growth factor binding protein 3)
- Stt3b (STT3 oligosaccharyltransferase complex catalytic subunit B)
- Ddost (dolichyl-diphosphooligosaccharide--protein glycosyltransferase non-catalytic subunit)
- Magt1 (magnesium transporter 1)
- Chek1 (checkpoint kinase 1)
- Dpm2 (dolichyl-phosphate mannosyltransferase subunit 2, regulatory)
- Dpagt1 (dolichyl-phosphate N-acetylglucosaminephosphotransferase 1)
- Alg2 (ALG2, alpha-1,3/1,6-mannosyltransferase)
- Nus1 (NUS1 dehydrodolichyl diphosphate synthase subunit)
- Igfals (insulin-like growth factor binding protein, acid labile subunit)
- Pgm5 (phosphoglucomutase 5)
- Igf1 (insulin-like growth factor 1)
- Mpdu1 (mannose-P-dolichol utilization defect 1)
- Alg3 (ALG3, alpha-1,3- mannosyltransferase)
- Pgm1 (phosphoglucomutase 1)
- Alg13 (ALG13, UDP-N-acetylglucosaminyltransferase subunit)
